Organism: Aspergillus nidulans FGSC A4
Source: Gene Ontology annotations
Aspect: biological process
Evidence codes: IBA biological aspect of ancestor

Genes annotated directly (1):
- ANIA_10253 (Ctf8 family protein): involved in, IBA

GO term: positive regulation of DNA-directed DNA polymerase activity
Any process that activates or increases the frequency, rate or extent of DNA-directed DNA polymerase activity.
Identifier: GO:1900264
Synonyms: activation of deoxynucleoside-triphosphate:DNA deoxynucleotidyltransferase (DNA-directed) activity; activation of deoxyribonucleic acid duplicase activity; activation of deoxyribonucleic duplicase activity; activation of DNA duplicase activity; activation of DNA nucleotidyltransferase (DNA-directed) activity; activation of DNA replicase activity
Parent terms: is a positive regulation of catalytic activity; is a regulation of transferase activity; is a positive regulation of DNA biosynthetic process
